GO term: mucus secretion
Species: Homo sapiens
Database: Gene Ontology annotations
Description: The regulated release of mucus by the mucosa. Mucus is a viscous slimy secretion consisting of mucins and various inorganic salts dissolved in water, with suspended epithelial cells and leukocytes. The mucosa, or mucous membrane, is the membrane covered with epithelium that lines the tubular organs of the body. Mucins are carbohydrate-rich glycoproteins that have a lubricating and protective function.
Identifier: GO:0070254
Synonyms: mucus production
Parent terms: is a body fluid secretion; is a secretion by tissue
Aspect: biological process
Evidence codes: IBA biological aspect of ancestor; IEA electronic annotation; IMP mutant phenotype; ISS sequence or structural similarity

Genes annotated directly (6):
- VAMP8 (vesicle associated membrane protein 8): involved in, IMP (occurs in lung goblet cell) PMID:22144578; IBA
- HTR4 (5-hydroxytryptamine receptor 4): involved in, ISS; IEA
- ANO1 (anoctamin 1): involved in, IMP PMID:33026825; ISS; IEA
- AGR2 (anterior gradient 2, protein disulphide isomerase family member): involved in, ISS; IEA
- TRAF3IP2 (TRAF3 interacting protein 2): involved in, IEA
- MUC2 (mucin 2, oligomeric mucus/gel-forming): involved in, IMP PMID:17058067

Shown not to apply (2):
- VAMP2 (vesicle associated membrane protein 2): involved in, IMP PMID:22144578
- VAMP3 (vesicle associated membrane protein 3): involved in, IMP PMID:22144578
